microRNA set: positive regulation of DNA damage response signal transduction by p53 class mediator
Species: Homo sapiens
Database: miEAA, miRPathDB GO Biological process mature

microRNAs (3):
hsa-miR-106a-5p hsa-miR-1294 hsa-miR-18a-3p
